Organism: Homo sapiens
Source: Human Protein Atlas

Genes (291):
- ZIM2: (tissue enhanced, 1.9 nTPM)
- HAPLN1: (tissue enriched, 70.3 nTPM)
- CNTN5: (tissue enhanced, 2.4 nTPM)
- HTR1B: (group enriched, 6.3 nTPM)
- WNT7A: (tissue enhanced, 2.5 nTPM)
- FOXO4: (tissue enhanced, 109.6 nTPM)
- GH2: (group enriched, 120.3 nTPM)
- IGFBP3 (insulin like growth factor binding protein 3): (tissue enhanced, 1748.7 nTPM)
- XAGE3: (tissue enriched, 358.1 nTPM)
- PSG5: (tissue enriched, 105.5 nTPM)
- SEMA6D (semaphorin 6D): (tissue enhanced, 40.4 nTPM)
- HIGD1B: (tissue enhanced, 98.1 nTPM)
- GPR34: (tissue enhanced, 40.1 nTPM)
- PECAM1: (tissue enhanced, 427.4 nTPM)
- PSG11: (tissue enriched, 49.9 nTPM)
- BIRC7: (tissue enhanced, 6.1 nTPM)
- EGFL6: (tissue enriched, 605.7 nTPM)
- HSD17B1: (tissue enriched, 77.5 nTPM)
- CSH2: (tissue enriched, 3105.6 nTPM)
- CD93 (CD93 molecule): (tissue enhanced, 129.3 nTPM)
- ELOVL2: (tissue enhanced, 33.1 nTPM)
- NID1 (nidogen 1): (tissue enhanced, 216.7 nTPM)
- XAGE2: (tissue enriched, 187.2 nTPM)
- PITX2: (tissue enhanced, 39.5 nTPM)
- CTHRC1: (tissue enhanced, 84.5 nTPM)
- HTRA4: (tissue enriched, 62.7 nTPM)
- VGLL1: (tissue enriched, 191.5 nTPM)
- CD300LG: (tissue enhanced, 55.4 nTPM)
- CSF2RA: (tissue enhanced, 59.9 nTPM)
- PABPC4L: (tissue enhanced, 9.6 nTPM)
- CGB5: (group enriched, 24.2 nTPM)
- LIN28B: (tissue enriched, 61.5 nTPM)
- ENSG00000284931: (tissue enriched, 4081.1 nTPM)
- DACT2: (tissue enhanced, 12.1 nTPM)
- TFPI: (tissue enhanced, 179.5 nTPM)
- SP6: (tissue enhanced, 21.4 nTPM)
- SKP2: (tissue enhanced, 35.6 nTPM)
- COL11A1: (tissue enhanced, 18.9 nTPM)
- RSPO2: (tissue enhanced, 16.5 nTPM)
- CGB8: (group enriched, 17.6 nTPM)
- INS-IGF2: (group enriched, 2.1 nTPM)
- CYSLTR2: (tissue enhanced, 21.6 nTPM)
- DPP4: (tissue enhanced, 126.0 nTPM)
- ATP12A: (group enriched, 5.2 nTPM)
- SERPINE2: (group enriched, 1024.8 nTPM)
- IDO2: (group enriched, 5.2 nTPM)
- ADRB1: (tissue enhanced, 27.4 nTPM)
- DDX43: (group enriched, 4.6 nTPM)
- HPGDS: (tissue enhanced, 17.6 nTPM)
- NAA11 (N-alpha-acetyltransferase 11, NatA catalytic subunit): (group enriched, 3.9 nTPM)
- DLX5: (tissue enhanced, 11.0 nTPM)
- EPAS1: (tissue enhanced, 419.0 nTPM)
- IGF2BP1: (group enriched, 5.1 nTPM)
- FAM162B: (tissue enhanced, 61.2 nTPM)
- PSG6: (tissue enriched, 46.7 nTPM)
- SIGLEC6: (tissue enriched, 100.4 nTPM)
- ERVFRD-1: (tissue enriched, 34.8 nTPM)
- LARGE2: (tissue enhanced, 34.4 nTPM)
- SERPINE1: (tissue enhanced, 392.6 nTPM)
- HACE1: (tissue enhanced, 28.8 nTPM)
- WARS1: (tissue enhanced, 304.7 nTPM)
- ENSG00000290317: (tissue enhanced, 1.2 nTPM)
- FOXI3: (group enriched, 4.9 nTPM)
- ENPP1: (tissue enhanced, 40.7 nTPM)
- PEG3: (tissue enhanced, 126.9 nTPM)
- TRIM60: (group enriched, 1.4 nTPM)
- AGTR1 (angiotensin II receptor type 1): (tissue enhanced, 133.2 nTPM)
- NPL (N-acetylneuraminate pyruvate lyase): (tissue enhanced, 37.9 nTPM)
- WNT2: (tissue enriched, 37.5 nTPM)
- PROK1: (tissue enhanced, 47.2 nTPM)
- PAGE4: (group enriched, 959.5 nTPM)
- CLDN19: (tissue enhanced, 9.2 nTPM)
- ALPP: (group enriched, 32.6 nTPM)
- COL15A1: (tissue enhanced, 215.4 nTPM)
- LGALS14: (tissue enriched, 61.7 nTPM)
- FN1: (tissue enhanced, 2751.7 nTPM)
- KANK4: (tissue enhanced, 10.1 nTPM)
- UBASH3B: (tissue enhanced, 12.9 nTPM)
- PSG1: (tissue enriched, 245.4 nTPM)
- PLAGL1: (tissue enhanced, 232.2 nTPM)
- GPR78: (group enriched, 2.8 nTPM)
- ADAM12: (tissue enriched, 126.8 nTPM)
- PLAC1: (tissue enriched, 26.2 nTPM)
- MS4A4A: (tissue enhanced, 59.3 nTPM)
- CRIM1: (tissue enhanced, 153.9 nTPM)
- CLEC1A: (tissue enhanced, 46.1 nTPM)
- APLNR: (tissue enhanced, 87.2 nTPM)
- L1TD1: (group enriched, 10.9 nTPM)
- CAPN6: (group enriched, 78.2 nTPM)
- FBN1: (tissue enhanced, 61.7 nTPM)
- IL33R: (group enriched, 187.6 nTPM)
- SERPINB9: (tissue enhanced, 49.1 nTPM)
- PEG10: (tissue enhanced, 439.1 nTPM)
- PSG2: (tissue enriched, 225.0 nTPM)
- DKK1: (tissue enhanced, 46.0 nTPM)
- GJA5: (tissue enhanced, 80.3 nTPM)
- LGALS13: (tissue enriched, 10.6 nTPM)
- F5 (coagulation factor V): (group enriched, 44.1 nTPM)
- GRAMD2A: (tissue enhanced, 45.7 nTPM)
- SPP1: (tissue enhanced, 2626.4 nTPM)
- TENM3: (tissue enhanced, 12.3 nTPM)
- PAPPA2: (tissue enriched, 53.4 nTPM)
- EPYC: (tissue enriched, 6.0 nTPM)
- MBNL3: (tissue enhanced, 153.7 nTPM)
- FBN2: (tissue enriched, 63.2 nTPM)
- P2RY14: (tissue enhanced, 29.8 nTPM)
- GJA3 (gap junction protein alpha 3): (tissue enhanced, 2.3 nTPM)
- TBX5: (tissue enhanced, 27.0 nTPM)
- ENSG00000254979: (tissue enhanced, 6.6 nTPM)
- GJB7: (group enriched, 2.5 nTPM)
- SCIN: (tissue enhanced, 73.1 nTPM)
- SLC22A11: (group enriched, 31.4 nTPM)
- HLA-G: (group enriched, 10.5 nTPM)
- COL4A2: (tissue enhanced, 445.7 nTPM)
- EDNRB: (tissue enhanced, 120.1 nTPM)
- RASA1: (tissue enhanced, 91.1 nTPM)
- LYVE1: (tissue enhanced, 140.3 nTPM)
- AOC1: (group enriched, 466.7 nTPM)
- CSHL1: (tissue enriched, 141.3 nTPM)
- ARHGAP28: (group enriched, 24.3 nTPM)
- ADAMTS14: (tissue enhanced, 7.1 nTPM)
- SMAGP: (tissue enhanced, 96.2 nTPM)
- IGDCC3: (tissue enhanced, 5.7 nTPM)
- PSG9 (pregnancy specific beta-1-glycoprotein 9): (tissue enriched, 100.4 nTPM)
- PRG2: (tissue enriched, 2458.0 nTPM)
- MYCN: (tissue enhanced, 7.7 nTPM)
- CHAT (choline O-acetyltransferase): (group enriched, 5.1 nTPM)
- GPC3: (tissue enriched, 669.8 nTPM)
- CDH5: (tissue enhanced, 221.7 nTPM)
- AFF2: (tissue enhanced, 13.8 nTPM)
- TBX4: (tissue enhanced, 19.8 nTPM)
- IL12RB2: (tissue enhanced, 6.2 nTPM)
- COL21A1: (tissue enhanced, 26.6 nTPM)
- HBG2: (tissue enriched, 9659.8 nTPM)
- PCDH12: (tissue enhanced, 28.4 nTPM)
- TRGV9: (tissue enhanced, 1.8 nTPM)
- HTR1F: (tissue enhanced, 1.7 nTPM)
- EGFR (epidermal growth factor receptor): (tissue enhanced, 61.8 nTPM)
- ARMS2: (tissue enhanced, 1.3 nTPM)
- GSTA3: (group enriched, 21.3 nTPM)
- OPN3: (tissue enhanced, 17.6 nTPM)
- XCR1: (tissue enhanced, 2.7 nTPM)
- ERVH48-1: (tissue enriched, 143.9 nTPM)
- MEOX2: (tissue enhanced, 39.6 nTPM)
- CCDC102B (coiled-coil domain containing 102B): (tissue enhanced, 26.6 nTPM)
- F13A1: (tissue enhanced, 459.5 nTPM)
- HYAL4: (tissue enhanced, 3.7 nTPM)
- RGPD1: (group enriched, 9.2 nTPM)
- MMP11 (matrix metallopeptidase 11): (group enriched, 37.2 nTPM)
- ODAPH: (tissue enriched, 5.5 nTPM)
- DLX4: (tissue enhanced, 3.3 nTPM)
- JAM2: (tissue enhanced, 59.6 nTPM)
- TFPI2 (tissue factor pathway inhibitor 2): (tissue enriched, 899.6 nTPM)
- PCDH10: (group enriched, 24.3 nTPM)
- MORC4: (tissue enhanced, 74.7 nTPM)
- ISM2: (tissue enriched, 200.6 nTPM)
- CEMIP2: (tissue enhanced, 74.8 nTPM)
- LUM: (tissue enhanced, 503.6 nTPM)
- ACKR2: (tissue enhanced, 15.0 nTPM)
- OLR1: (tissue enhanced, 107.4 nTPM)
- PAPPA: (tissue enriched, 68.1 nTPM)
- CSF1R: (tissue enhanced, 97.1 nTPM)
- CTSL: (tissue enhanced, 529.1 nTPM)
- CSH1: (tissue enriched, 9234.3 nTPM)
- PSG3: (tissue enriched, 133.5 nTPM)
- MATN3: (tissue enhanced, 10.6 nTPM)
- LAMC3: (tissue enhanced, 45.8 nTPM)
- SPINK8: (group enriched, 5.2 nTPM)
- NRK: (tissue enhanced, 22.7 nTPM)
- SOX14: (tissue enhanced, 1.6 nTPM)
- WNT3A: (tissue enriched, 14.7 nTPM)
- PLA2G7: (tissue enhanced, 21.8 nTPM)
- CETP: (group enriched, 34.0 nTPM)
- LYPD6: (tissue enhanced, 14.8 nTPM)
- SLC2A1: (tissue enhanced, 92.7 nTPM)
- S100P: (group enriched, 445.8 nTPM)
- SLC38A9: (tissue enhanced, 54.3 nTPM)
- ZFAT: (tissue enhanced, 29.3 nTPM)
- C17orf58: (tissue enhanced, 33.5 nTPM)
- FCGR2B: (tissue enriched, 378.4 nTPM)
- NID2: (tissue enhanced, 57.1 nTPM)
- IGF2: (tissue enriched, 2597.9 nTPM)
- GCM1: (tissue enriched, 19.0 nTPM)
- DLK1: (group enriched, 1533.9 nTPM)
- NOTUM: (tissue enriched, 127.5 nTPM)
- MSMP: (tissue enhanced, 1.1 nTPM)
- HSD3B1 (hydroxy-delta-5-steroid dehydrogenase, 3 beta- and steroid delta-isomerase 1): (tissue enriched, 73.1 nTPM)
- MSX2: (tissue enhanced, 31.5 nTPM)
- ANGPTL1: (tissue enhanced, 125.3 nTPM)
- HMGB3: (tissue enhanced, 128.3 nTPM)
- FLT1 (fms related receptor tyrosine kinase 1): (tissue enriched, 394.3 nTPM)
- FOLR2: (tissue enhanced, 158.2 nTPM)
- TRIM64B: (tissue enriched, 3.4 nTPM)
- LGSN: (group enriched, 1.0 nTPM)
- STS: (tissue enhanced, 24.5 nTPM)
- DUSP9: (group enriched, 68.3 nTPM)
- LAMB1: (tissue enhanced, 145.0 nTPM)
- DAB2: (tissue enhanced, 213.0 nTPM)
- GJC1: (tissue enhanced, 37.5 nTPM)
- CD209: (tissue enhanced, 21.4 nTPM)
- CYP24A1: (group enriched, 9.4 nTPM)
- ADAMTS18: (group enriched, 19.4 nTPM)
- ERVV-1: (tissue enriched, 15.1 nTPM)
- DPRX: (tissue enhanced, 1.0 nTPM)
- C1QTNF6: (tissue enhanced, 27.9 nTPM)
- MEST: (tissue enriched, 724.6 nTPM)
- SCN11A: (tissue enhanced, 1.8 nTPM)
- PRLR: (tissue enhanced, 47.2 nTPM)
- KIAA0040: (tissue enhanced, 94.4 nTPM)
- ADAMTS5: (tissue enhanced, 24.5 nTPM)
- TRBV20OR9-2: (tissue enhanced, 2.2 nTPM)
- KISS1: (tissue enriched, 220.0 nTPM)
- PSG8: (tissue enriched, 6.1 nTPM)
- FCGR2A: (tissue enhanced, 126.7 nTPM)
- HSD17B2 (hydroxysteroid 17-beta dehydrogenase 2): (group enriched, 358.5 nTPM)
- DTL: (group enriched, 3.7 nTPM)
- AADACL3: (tissue enhanced, 1.5 nTPM)
- TEK: (tissue enhanced, 43.5 nTPM)
- NDNF: (tissue enhanced, 56.5 nTPM)
- INSL4: (tissue enriched, 14.9 nTPM)
- TRIM64 (tripartite motif containing 64): (tissue enriched, 1.1 nTPM)
- SCYGR4: (tissue enriched, 8.0 nTPM)
- GDF6: (tissue enhanced, 10.2 nTPM)
- LAMA2: (tissue enhanced, 138.5 nTPM)
- FAM89A: (tissue enhanced, 64.1 nTPM)
- MAGEA10: (group enriched, 8.9 nTPM)
- P2RY1: (tissue enhanced, 23.9 nTPM)
- IGF2BP3: (tissue enhanced, 27.2 nTPM)
- ADGRG6: (tissue enhanced, 44.6 nTPM)
- CALHM4 (calcium homeostasis modulator family member 4): (tissue enriched, 21.9 nTPM)
- C20orf202: (tissue enhanced, 2.5 nTPM)
- PHACTR2: (tissue enhanced, 79.4 nTPM)
- PSG7: (group enriched, 3.9 nTPM)
- TLR7: (tissue enhanced, 6.0 nTPM)
- ATP1A4: (tissue enhanced, 5.9 nTPM)
- GUCY1A2: (tissue enhanced, 16.8 nTPM)
- CCNE1: (tissue enhanced, 29.0 nTPM)
- PDPN: (tissue enhanced, 127.2 nTPM)
- SLC6A4: (group enriched, 17.3 nTPM)
- ERVW-1: (tissue enriched, 51.3 nTPM)
- COX4I2: (tissue enhanced, 108.4 nTPM)
- ERVV-2: (tissue enriched, 7.9 nTPM)
- CD28 (CD28 molecule): (group enriched, 13.9 nTPM)
- SCARB1: (group enriched, 104.6 nTPM)
- APLN: (tissue enhanced, 50.8 nTPM)
- PSG4: (group enriched, 135.5 nTPM)
- LVRN: (group enriched, 20.4 nTPM)
- LGR5: (tissue enhanced, 17.9 nTPM)
- AK4P3 (adenylate kinase 4 pseudogene 3): (tissue enhanced, 1.1 nTPM)
- HGF: (tissue enriched, 292.9 nTPM)
- FAM124B: (tissue enhanced, 8.0 nTPM)
- SLC52A1: (group enriched, 17.2 nTPM)
- DIO3: (tissue enhanced, 18.3 nTPM)
- SLC6A2: (tissue enhanced, 6.4 nTPM)
- ZNF595: (tissue enriched, 56.9 nTPM)
- MAGEA8: (tissue enriched, 12.5 nTPM)
- LAMC1: (tissue enhanced, 217.7 nTPM)
- CGB3: (tissue enhanced, 9.3 nTPM)
- LGALS16: (tissue enriched, 5.4 nTPM)
- CDH11: (tissue enhanced, 114.8 nTPM)
- SVEP1 (sushi, von Willebrand factor type A, EGF and pentraxin domain containing 1): (tissue enhanced, 58.3 nTPM)
- TLL1 (tolloid like 1): (tissue enhanced, 6.0 nTPM)
- RTL1 (retrotransposon Gag like 1): (tissue enhanced, 2.7 nTPM)
- VGLL3: (tissue enhanced, 37.7 nTPM)
- HBG1: (tissue enriched, 346.7 nTPM)
- COL3A1: (tissue enhanced, 1861.3 nTPM)
- TAC3: (tissue enriched, 404.6 nTPM)
- AREG: (tissue enhanced, 308.9 nTPM)
- EBI3: (tissue enriched, 138.8 nTPM)
- LIPG: (group enriched, 140.4 nTPM)
- ARID3A: (tissue enhanced, 22.0 nTPM)
- OR51E1: (tissue enhanced, 7.0 nTPM)
- TRIML2: (group enriched, 3.8 nTPM)
- ADAMTS6: (tissue enhanced, 1.8 nTPM)
- TGFBI: (tissue enhanced, 429.3 nTPM)
- PHLDA2: (tissue enhanced, 74.9 nTPM)
- NFE2L3: (tissue enhanced, 32.3 nTPM)
- COL4A1: (tissue enhanced, 846.2 nTPM)
- TRPC6: (tissue enhanced, 19.6 nTPM)
- VSTM5: (tissue enhanced, 4.1 nTPM)
- NOG: (tissue enhanced, 10.0 nTPM)
- HOXA13: (tissue enhanced, 16.0 nTPM)
- CYP19A1: (tissue enriched, 117.1 nTPM)
- BMP5: (tissue enriched, 66.9 nTPM)
- FCGR2C: (tissue enriched, 26.6 nTPM)
- ERVMER34-1: (tissue enhanced, 10.2 nTPM)
- CRYBG1: (tissue enhanced, 67.6 nTPM)
- CCDC68: (tissue enhanced, 30.5 nTPM)
- SLC19A3: (tissue enhanced, 22.6 nTPM)
- ST8SIA4: (tissue enhanced, 10.5 nTPM)
- IDO1: (tissue enhanced, 104.2 nTPM)

Gene class: Elevated expression in placenta (tissue)
